FAD transport
Aspergillus nidulans FGSC A4, Gene Ontology annotations

The directed movement of flavin-adenine dinucleotide (FAD) into, out of or within a cell, or between cells, by means of some agent such as a transporter or pore. FAD forms the coenzyme of the prosthetic group of various flavoprotein oxidoreductase enzymes, in which it functions as an electron acceptor by being reversibly converted to its reduced form.

Identifier: GO:0015883
Synonyms: flavin adenine dinucleotide transport; flavin-adenine dinucleotide transport
Parent terms: is a nucleotide transport
Child terms with annotated genes: FAD transmembrane transport (3)
Aspect: biological process
Evidence codes: IBA biological aspect of ancestor; IEA electronic annotation

Genes annotated directly (2):
- ANIA_01950 (transient receptor potential ion channel family protein): involved in, IBA
- ANIA_10823 (putative mitochondrial folate carrier protein Flx1): involved in, IEA

Further genes annotated to more specific terms (1):
- pmp47 (putative peroxisomal membrane protein Pmp47)
